GO term: ascospore wall assembly
Species: Schizosaccharomyces pombe
Database: Gene Ontology annotations
Description: The aggregation, arrangement and bonding together of a set of components to form an ascospore wall. During sporulation in Ascomycota, each ascospore nucleus becomes surrounded by a specialized spore wall, formed by deposition of spore wall components in the lumenal space between the outer and inner leaflets of the prospore membrane. An example of this process is found in Saccharomyces cerevisiae.
Identifier: GO:0030476
Parent terms: is a developmental process involved in reproduction; is a spore wall assembly; is a fungal-type cell wall assembly; is a meiotic cell cycle process; part of ascospore wall biogenesis
Aspect: biological process
Evidence codes: IMP mutant phenotype

Genes annotated directly (5):
- cda1 (chitin deacetylase Cda1): involved in, IMP PMID:15862318
- chs1 (chitin synthase I): involved in, IMP PMID:10632879; IMP PMID:15277753
- isp3 (protein isp3): involved in, IMP PMID:24623719; IMP PMID:28011631; IMP PMID:33375328
- mde10 (ADAM family peptidase Mde10): involved in, IMP PMID:14871934
- rgf2 (RhoGEF for Rho1 Rgf2): involved in, IMP PMID:19189958
